Set: Hemangiopericytic Meningioma
Species: Homo sapiens
Database: Harmonizome dataset DisGeNET Gene-Disease Associations
Link: https://www.disgenet.org/browser/0/1/0/C0334610
Set type: disease
Association: gene-disease associations curated from genetic association studies
Measurement: genetic association by data aggregation from genome-wide association and other genetic association studies

Genes (12):
CTSL, HES1, NF2, PTEN, CSTB, ALAD, SMO, MLLT10, PGR, BAP1, AKT1, CST3
